PMC5742522-peerj-05-4214-s008.xlsx-Sheet1-Strabismic Lateral Rectus LR Vs Strabismic Medial Rectus MR NR3C2
Homo sapiens, Enrichr library Rummagene transcription factors

Study: PMC5742522
Set type: gene sets mined from supplementary tables of open-access papers
Resource: https://rummagene.com/

Genes (100):
- CXCR4 (C-X-C motif chemokine receptor 4)
- PAX6 (paired box 6)
- CRP (C-reactive protein)
- CNTF (ciliary neurotrophic factor)
- IL10RA (interleukin 10 receptor subunit alpha)
- TGFB1 (transforming growth factor beta 1)
- IL12B (interleukin 12B)
- STAT3 (signal transducer and activator of transcription 3)
- IL6 (interleukin 6)
- PAX7 (paired box 7)
- IL1RN (interleukin 1 receptor antagonist)
- IGF1 (insulin like growth factor 1)
- RET (ret proto-oncogene)
- IL1A (interleukin 1 alpha)
- IGF1R (insulin like growth factor 1 receptor)
- NPY1R (neuropeptide Y receptor Y1)
- NODAL (nodal growth differentiation factor)
- ERBB2 (erb-b2 receptor tyrosine kinase 2)
- SERPINA3 (serpin family A member 3)
- IL7 (interleukin 7)
- MMP2 (matrix metallopeptidase 2)
- GSK3B (glycogen synthase kinase 3 beta)
- MMP1 (matrix metallopeptidase 1)
- PHOX2A (paired like homeobox 2A)
- SPP1 (secreted phosphoprotein 1)
- NOTCH1 (notch receptor 1)
- IL1B (interleukin 1 beta)
- GDF9 (growth differentiation factor 9)
- IL2 (interleukin 2)
- NLGN1 (neuroligin 1)
- NRCAM (neuronal cell adhesion molecule)
- IL10 (interleukin 10)
- TPM3 (tropomyosin 3)
- NRXN3 (neurexin 3)
- SORT1 (sortilin 1)
- BMP8B (bone morphogenetic protein 8b)
- OLIG2 (oligodendrocyte transcription factor 2)
- GDNF (glial cell derived neurotrophic factor)
- MYOD1 (myogenic differentiation 1)
- PRKAG1 (protein kinase AMP-activated non-catalytic subunit gamma 1)
- NCAM1 (neural cell adhesion molecule 1)
- IFNG (interferon gamma)
- FOXO1 (forkhead box O1)
- TIMP1 (TIMP metallopeptidase inhibitor 1)
- GDF5 (growth differentiation factor 5)
- CCN2 (cellular communication network factor 2)
- DDR2 (discoidin domain receptor tyrosine kinase 2)
- TCF4 (transcription factor 4)
- NOTCH2 (notch receptor 2)
- A2M (alpha-2-macroglobulin)
- NGFR (nerve growth factor receptor)
- ICAM1 (intercellular adhesion molecule 1)
- MIF (macrophage migration inhibitory factor)
- NPFFR2 (neuropeptide FF receptor 2)
- FOXO3 (forkhead box O3)
- NOTCH4 (notch receptor 4)
- VEGFA (vascular endothelial growth factor A)
- NTRK1 (neurotrophic receptor tyrosine kinase 1)
- CCL13 (C-C motif chemokine ligand 13)
- PAX3 (paired box 3)
- BMP4 (bone morphogenetic protein 4)
- DISC1 (DISC1 scaffold protein)
- AKT1 (AKT serine/threonine kinase 1)
- NGF (nerve growth factor)
- IL2RA (interleukin 2 receptor subunit alpha)
- BMP8A (bone morphogenetic protein 8a)
- RELN (reelin)
- CCL11 (C-C motif chemokine ligand 11)
- AKT2 (AKT serine/threonine kinase 2)
- PTGER2 (prostaglandin E receptor 2)
- IL6R (interleukin 6 receptor)
- GFRA1 (GDNF family receptor alpha 1)
- SLIT2 (slit guidance ligand 2)
- NTRK2 (neurotrophic receptor tyrosine kinase 2)
- PHOX2B (paired like homeobox 2B)
- IL12A (interleukin 12A)
- TIMP2 (TIMP metallopeptidase inhibitor 2)
- NRG4 (neuregulin 4)
- APOA1 (apolipoprotein A1)
- BDNF (brain derived neurotrophic factor)
- MYF5 (myogenic factor 5)
- HSPA1B (heat shock protein family A (Hsp70) member 1B)
- CNTFR (ciliary neurotrophic factor receptor)
- NRG1 (neuregulin 1)
- NRXN1 (neurexin 1)
- FGF4 (fibroblast growth factor 4)
- MMP9 (matrix metallopeptidase 9)
- MUSK (muscle associated receptor tyrosine kinase)
- CNTN1 (contactin 1)
- VCAM1 (vascular cell adhesion molecule 1)
- DCX (doublecortin)
- MMP3 (matrix metallopeptidase 3)
- CXCL12 (C-X-C motif chemokine ligand 12)
- EDN1 (endothelin 1)
- GSK3A (glycogen synthase kinase 3 alpha)
- HSPB1 (heat shock protein family B (small) member 1)
- ERBB4 (erb-b2 receptor tyrosine kinase 4)
- C3 (complement C3)
- CCL8 (C-C motif chemokine ligand 8)
- TNF (tumor necrosis factor)
